# Erectile Dysfunction

Organism: Homo sapiens
Source: Enrichr library dbGaP
Set type: genes mapped to variants associated with a trait
Resource: http://www.ncbi.nlm.nih.gov/gap

Genes (9):
AOPEP, CELA2A, CNNM3, FSHR, GLI2, LRP1B, PTGFRN, RMDN2, TTC7A
